# BATF3 (basic leucine zipper ATF-like transcription factor 3)

Organism: Homo sapiens
Source: ChEA3 tissue library, urinary
Content: genes co-expressed with the factor in samples of this tissue

Co-expressed genes (300):
PROK2, WDR53, IL12A, HNRNPA3P5, FAM89A, POLHP1, CHAC2, RP11-456P18.2, XKR8, ANKRD39, RPF1, RP11-71H17.1, PLAAT1, GAR1, BCS1L, NAA10, NLRC4, SRPRB, TMEM177, COQ2, IL18RAP, TSACC, PRELID1P1, KCNG3, RPL23AP40,
HSD3BP3, RPS26P21, CAV3, SNRNP40, COA6, PPIH, POLE4, MRPL53P1, PACC1, MRPS34, HMGN1P10, NOAZFP, ADORA3, RPA2, FAAHP1, GLRX2, AC019206.1, NME1, MCUB, FAM204BP, STARD7, DTHD1, RP11-397E7.1, CCDC51, RP11-397P13.6,
LLNLR-271C9.1, RP11-224O19.4, KCNA3, CIAO2AP2, RPS24P8, AC019097.7, DRG1, SUMO2P10, SH2D1B, GAPDHP21, MARS2, MRM3, DNAI3, UBE2S, POLR3C, TOE1, ITPRIPL1, PRELID1, GPATCH11, CXCR1, SRM, ZNF691, PPAN, MRTO4, SLC4A10,
ALYREF, RPUSD2, MRPL9, SNX18P23, LAGE3, CHCHD4, RPL7P14, RSL24D1P2, USP39, YWHAQP6, EIF2B3, NDUFAF2, TIMM8A, RP11-38C17.1, GPR171, JMJD4, TTC4, APRT, C1GALT1C1L, LIN9, MRPL37, ZNF863P, ATP6V1G1P6, POP7, XTBD1,
YDJC, RPL36AP15, PSMG3, HAT1, ALG3P1, RPRML, ZBTB18, ARV1, PREB, RGS18, LRRIQ3, CRYGS, FTH1P3, RABIF, GRPEL1, SYNGR4, HMGB1P3, TTC13, ANKRD13C-DT, ATAD3A, RP5-1056L3.3, AURKAP1, EIF3I, GAPDHP33, SLC25A19,
GINS3, COPS3, IL18R1, AK2, BCAS2, OR1J1, GPATCH4, ATG4C, DCTPP1, NPM1P39, OGFOD1P1, HTR5BP, HPRT1, ACOD1, AC083899.3, GLA, NHP2, RNASEH2A, CCR8, RP11-212D19.4, RPS7P7, PITHD1, HAUS7, RP3-522P13.2, PUSL1,
SNRPB, RP11-390F4.2, TRGV5P, SDE2, MTRNR2L7, RPUSD1, C19orf81, PPM1G, RP11-466F5.3, TEDC2, TIPIN, RP11-417N10.5, NUDC, NPBWR2, PGBD4P1, CDC45, RPS2P24, SLC25A14, RPS17P5, C9orf153, SLC10A7, RP5-864K19.6, PDCD5, UTS2, C1QBP,
CTD-2124B8.2, PGAM4P1, CDK5, RP11-558F24.2, ASS1P12, METTL18, CNBP, UQCC5, MRPL12, PDXP, TRGV7, RPL38P1, ZBTB49, OR5B12, SUPT4H1P1, LL22NC03-48A11.14, GLUD1P4, RP11-700E23.3, PSMA5, C9orf40, EIF5A, BBS7, CCT4, RP4-612B18.3, TRBV6-3,
AC006011.4, MBOAT4, METTL5, RP11-731J8.1, OR5A1, RP4-742C19.12, RP11-478C1.8, NUDT1, IGHV3-29, RP11-479I16.2, ESPNL, TRAV35, OR52P2P, RP11-603B13.1, HNRNPA1P67, PPID, NTMT1, GS1-69O6.1, DYNC1LI1, PYHIN5P, RFC2, PRSS33, RP11-739N20.3, OSBPL11, ADGRE3,
TRAV22, PARS2, HTRA2, UBE2T, OR5AR1, ELOF1, DPH2, DTYMK, PABPC1P1, TMEM198, IMP4, RPL5P31, FEN1, MRPL28, RP11-190C22.1, SAP30, AATF, HAX1, BYSL, RP11-34E5.4, RP11-413E1.2, RUVBL2, KLHL10, RP11-893G17.4, CXorf65,
RP11-548N1.1, RP11-132E11.4, RP11-767L7.1, ABCF2, TRAJ36, CISD2, TRAT1, CCT7, RP1-281H8.3, RPS2, GAPT, MIX23, WDCP, MTCO3P8, TRAJ20, TIGD4, TARS2, CDC25A, PCGF6, NPM3, RP11-62J1.3, CCR9, RP11-388E23.4, ASTE1, DCLRE1B,
CTC-454I21.3, KBTBD8, NDUFAF4, CCNB3, TBP, CENPM, CASKP1, OR7E100P, OR4A8, NABP2, PES1, AC093826.1, PRAME, NT5C3B, DDX20, DNAJC19P5, CDKN2C, RIOK1, PSMB4, POM121L2, GMPPA, GABRB2, CD320, BOP1, SNX5P1
